Organism: Saccharomyces cerevisiae S288C
Source: Alliance of Genome Resources disease annotations
Evidence codes: IEA electronic annotation

Associated genes (3):
- MET12 (methylenetetrahydrofolate reductase (NAD(P)H) MET12): implicated via orthology, IEA based on MTHFR (Hsa)
- MET13 (methylenetetrahydrofolate reductase (NAD(P)H) MET13): implicated via orthology, IEA based on MTHFR (Hsa)
- YVC1 (Yvc1p): implicated via orthology, IEA based on TRPV3 (Hsa)

Further genes annotated to more specific terms (1):
- CCH1 (calcium channel protein CCH1)

Disease: migraine with aura
A migraine characterized by migraine headache which is preceded or accompanied by a transient focal neurological phenomenon.
Identifier: DOID:10024
Synonyms: acute onset aura migraine; basilar artery migraine; basilar migraine; basilar migraines; basilar type migraine; Classical Migraine
Parent terms: is a migraine
Child terms with annotated genes: familial hemiplegic migraine (1)
